Curated Gene Ontology annotations of one organism
Evidence codes: EXP inferred from experiment; ISS sequence or structural similarity

cell body (cellular component, GO:0044297)
- UY3_18313 (Actin, aortic smooth muscle): located in, ISS (part of mesenchymal stem cell)
- I6ZP58 (Alpha actin): located in, ISS (part of mesenchymal stem cell)
- UY3_17810 (Actin, alpha skeletal muscle): located in, ISS (part of mesenchymal stem cell)

chromatin (cellular component, GO:0000785)
- UY3_13964 (High mobility group protein B2): located in, ISS

cytoplasm (cellular component, GO:0005737)
- UY3_18313: located in, ISS (part of mesenchymal stem cell)
- UY3_09959 (Histidine kinase/HSP90-like ATPase domain-containing protein): located in, ISS
- I6ZP58: located in, ISS (part of mesenchymal stem cell)
- UY3_17810: located in, ISS (part of mesenchymal stem cell)
- UY3_13964: located in, ISS

cytoskeleton (cellular component, GO:0005856)
- UY3_17663 (Actin, cytoplasmic 2): located in, ISS
- UY3_09776 (Actin, cytoplasmic 1): located in, ISS

dense body (cellular component, GO:0097433)
- UY3_17663: located in, ISS
- UY3_09776: located in, ISS

extracellular matrix (cellular component, GO:0031012)
- UY3_11148 (Transforming growth factor beta-3 proprotein): located in, ISS

extracellular region (cellular component, GO:0005576)
- P84844 (Ribonuclease): located in, EXP PMID:16947078
- UY3_13964: located in, ISS

filopodium (cellular component, GO:0030175)
- UY3_18313: located in, ISS (part of mesenchymal stem cell)
- I6ZP58: located in, ISS (part of mesenchymal stem cell)
- UY3_17810: located in, ISS (part of mesenchymal stem cell)

focal adhesion (cellular component, GO:0005925)
- UY3_17663: located in, ISS
- UY3_09776: located in, ISS

lamellipodium (cellular component, GO:0030027)
- UY3_18313: located in, ISS (part of mesenchymal stem cell)
- I6ZP58: located in, ISS (part of mesenchymal stem cell)
- UY3_17810: located in, ISS (part of mesenchymal stem cell)

membrane (cellular component, GO:0016020)
- UY3_00166 (Guanine nucleotide-binding protein G(T) subunit alpha-1): located in, ISS (part of pinealocyte; part of pineal body)
- UY3_06207 (Serine/threonine-protein kinase receptor): located in, ISS

mitochondrial inner membrane (cellular component, GO:0005743)
- MT-CYB (Cytochrome b): located in, ISS

nucleus (cellular component, GO:0005634)
- UY3_09959: located in, ISS
- UY3_13964: located in, ISS

plasma membrane (cellular component, GO:0005886)
- UY3_02568 (Protein kinase C alpha type): located in, ISS
- UY3_17663: located in, ISS
- UY3_09776: located in, ISS

sarcoplasm (cellular component, GO:0016528)
- MB (Myoglobin): located in, ISS

DNA geometric change (biological process, GO:0032392)
- UY3_07345 (High mobility group protein B3): involved in, ISS
- UY3_13964: involved in, ISS

DNA topological change (biological process, GO:0006265)
- UY3_13964: involved in, ISS

absorption of visible light (biological process, GO:0016038)
- UY3_10558 (Rhodopsin): involved in, ISS

activin receptor signaling pathway (biological process, GO:0032924)
- UY3_06207: involved in, ISS

atrioventricular valve formation (biological process, GO:0003190)
- UY3_08207 (Olfactomedin-like domain-containing protein): involved in, ISS

cardiac epithelial to mesenchymal transition (biological process, GO:0060317)
- UY3_08207: involved in, ISS
- UY3_06207: involved in, ISS

cell-cell junction organization (biological process, GO:0045216)
- UY3_11148: involved in, ISS

chondrocyte development (biological process, GO:0002063)
- UY3_10066 (Serine/threonine-protein kinase receptor): involved in, ISS

defense response to Gram-negative bacterium (biological process, GO:0050829)
- UY3_13964: involved in, ISS

defense response to Gram-positive bacterium (biological process, GO:0050830)
- UY3_13964: involved in, ISS

detection of hypoxia (biological process, GO:0070483)
- UY3_11148: involved in, ISS

endochondral bone morphogenesis (biological process, GO:0060350)
- UY3_18567 (Bone morphogenetic protein receptor type-2): involved in, ISS
- UY3_10066: involved in, ISS

endothelial cell activation (biological process, GO:0042118)
- UY3_06207: involved in, ISS

face morphogenesis (biological process, GO:0060325)
- UY3_11148: involved in, ISS

heart development (biological process, GO:0007507)
- UY3_06207: involved in, ISS

inflammatory response to antigenic stimulus (biological process, GO:0002437)
- UY3_13964: involved in, ISS

intracellular signal transduction (biological process, GO:0035556)
- UY3_06207: involved in, ISS

light absorption (biological process, GO:0016037)
- UY3_10558: involved in, ISS

mRNA stabilization (biological process, GO:0048255)
- UY3_07583 (Glucagon / GIP / secretin / VIP family domain-containing protein): involved in, ISS

mesenchymal cell differentiation (biological process, GO:0048762)
- UY3_06207: involved in, ISS

mesenchyme migration (biological process, GO:0090131)
- UY3_18313: involved in, ISS
- I6ZP58: involved in, ISS
- UY3_17810: involved in, ISS

negative regulation of cell population proliferation (biological process, GO:0008285)
- UY3_11148: involved in, ISS

negative regulation of chondrocyte proliferation (biological process, GO:1902731)
- UY3_10066: involved in, ISS

negative regulation of gene expression (biological process, GO:0010629)
- UY3_08207: involved in, ISS
- UY3_13964: involved in, ISS

negative regulation of macrophage cytokine production (biological process, GO:0010936)
- UY3_11148: involved in, ISS

positive regulation of DNA-templated transcription (biological process, GO:0045893)
- UY3_06207: involved in, ISS
- UY3_11148: involved in, ISS

positive regulation of cartilage development (biological process, GO:0061036)
- UY3_18567: involved in, ISS
- UY3_10066: involved in, ISS

positive regulation of cell population proliferation (biological process, GO:0008284)
- UY3_11148: involved in, ISS

positive regulation of collagen biosynthetic process (biological process, GO:0032967)
- UY3_11148: involved in, ISS

positive regulation of endothelial cell proliferation (biological process, GO:0001938)
- UY3_06207: involved in, ISS

positive regulation of epithelial to mesenchymal transition (biological process, GO:0010718)
- UY3_08207: involved in, ISS
- UY3_11148: involved in, ISS

positive regulation of gene expression (biological process, GO:0010628)
- UY3_18313: involved in, ISS (has input UniProtKB:E1C3A6)
- UY3_08207: involved in, ISS
- I6ZP58: involved in, ISS (has input UniProtKB:E1C3A6)
- UY3_17810: involved in, ISS (has input UniProtKB:E1C3A6)
- UY3_13964: involved in, ISS
- UY3_06207: involved in, ISS

prolactin secretion (biological process, GO:0070459)
- UY3_07583: involved in, ISS

protein sumoylation (biological process, GO:0016925)
- UY3_18568 (Small ubiquitin-related modifier): involved in, ISS

proteoglycan biosynthetic process (biological process, GO:0030166)
- UY3_18567: involved in, ISS
- UY3_10066: involved in, ISS

regulation of epithelial to mesenchymal transition (biological process, GO:0010717)
- UY3_06207: involved in, ISS

regulation of gene expression (biological process, GO:0010468)
- UY3_06207: involved in, ISS

regulation of neurogenesis (biological process, GO:0050767)
- UY3_13964: involved in, ISS

regulation of stem cell proliferation (biological process, GO:0072091)
- UY3_13964: involved in, ISS

removal of superoxide radicals (biological process, GO:0019430)
- MB: involved in, ISS

response to antibiotic (biological process, GO:0046677)
- UY3_09959: involved in, ISS

response to cold (biological process, GO:0009409)
- UY3_18595 (60 kDa heat shock protein, mitochondrial): involved in, ISS
- UY3_09959: involved in, ISS

response to heat (biological process, GO:0009408)
- UY3_09959: involved in, ISS

response to hypoxia (biological process, GO:0001666)
- UY3_11148: involved in, ISS

response to light stimulus (biological process, GO:0009416)
- UY3_00166: involved in, ISS (part of pinealocyte; part of pineal body)

response to lipopolysaccharide (biological process, GO:0032496)
- UY3_13964: involved in, ISS

response to progesterone (biological process, GO:0032570)
- UY3_11148: involved in, ISS

salivary gland morphogenesis (biological process, GO:0007435)
- UY3_11148: involved in, ISS

transforming growth factor beta receptor signaling pathway (biological process, GO:0007179)
- UY3_06207: involved in, ISS
- UY3_11148: involved in, ISS

DNA binding (molecular function, GO:0003677)
- UY3_13964: enables, ISS

DNA binding, bending (molecular function, GO:0008301)
- UY3_07345: enables, ISS
- UY3_13964: enables, ISS

aralkylamine N-acetyltransferase activity (molecular function, GO:0004059)
- UY3_19216 (Serotonin N-acetyltransferase): enables, ISS (occurs in pineal body)

cis-regulatory region sequence-specific DNA binding (molecular function, GO:0000987)
- UY3_13964: enables, ISS

double-stranded DNA binding (molecular function, GO:0003690)
- UY3_13964: enables, ISS

four-way junction DNA binding (molecular function, GO:0000400)
- UY3_07345: enables, ISS
- UY3_13964: enables, ISS

identical protein binding (molecular function, GO:0042802)
- UY3_11148: enables, ISS

nitrite reductase activity (molecular function, GO:0098809)
- MB: enables, ISS

non-sequence-specific DNA binding, bending (molecular function, GO:0044378)
- UY3_13964: enables, ISS

oxygen carrier activity (molecular function, GO:0005344)
- MB: enables, ISS

peroxidase activity (molecular function, GO:0004601)
- MB: enables, ISS

ribonuclease A activity (molecular function, GO:0004522)
- P84844: enables, ISS

supercoiled DNA binding (molecular function, GO:0097100)
- UY3_13964: enables, ISS

transcription corepressor activity (molecular function, GO:0003714)
- UY3_07516 (Histone deacetylase 3): enables, ISS

transforming growth factor beta binding (molecular function, GO:0050431)
- UY3_06207: enables, ISS
- UY3_11148: enables, ISS

transforming growth factor beta receptor activity, type I (molecular function, GO:0005025)
- UY3_06207: enables, ISS

type I transforming growth factor beta receptor binding (molecular function, GO:0034713)
- UY3_11148: enables, ISS

type II transforming growth factor beta receptor binding (molecular function, GO:0005114)
- UY3_11148: enables, ISS

type III transforming growth factor beta receptor binding (molecular function, GO:0034714)
- UY3_11148: enables, ISS

Organism: Chelonia mydas
